Organism: Mus musculus
Source: miEAA, miRTarBase mature

microRNAs (5):
mmu-miR-329-3p, mmu-miR-654-3p, mmu-miR-127-3p, mmu-miR-362-3p, mmu-miR-468-3p

microRNA set: Utp6
